Organism: Homo sapiens
Source: Human Phenotype Ontology gene annotations

Genes with this phenotype in their diseases (2):
- TRIO (trio Rho guanine nucleotide exchange factor): Micrognathia-recurrent infections-behavioral abnormalities-mild intellectual disability syndrome (ORPHA:476126, occasional)
- RPL26 (ribosomal protein L26): Diamond-Blackfan anemia 11 (OMIM:614900, 1/1)

Phenotype: Unilateral radial aplasia
Missing radius bone on one side only associated with congenital failure of development.
Identifier: HP:0011908
Parent terms: is a Absent radius
